RGS1 (Homo sapiens): relations recorded in curated interaction databases

RGS1 interacts with ACACB (IntAct/BioGRID) [PMID 28514442, 33961781]; APP (BioGRID) [PMID 21832049]; FBXO7 (BioGRID) [PMID 27503909]; FUNDC2 (IntAct/BioGRID/HPRD) [PMID 16169070]; GDE1 (HPRD) [PMID 10760272]; GIPC1 (HPRD) [PMID 11251075]; GNAO1 (HPRD) [PMID 15215290]; HAX1 (BioGRID) [PMID 20171186]; LRRK2 (IntAct) [PMID 24947832]; MAP3K12 (IntAct/BioGRID/HPRD) [PMID 16169070]; TSC22D1 (IntAct/BioGRID/HPRD) [PMID 16169070]; UTP14A (IntAct/BioGRID/HPRD) [PMID 16169070].